Organism: Rattus norvegicus
Source: Alliance of Genome Resources disease annotations
Evidence codes: IEA electronic annotation

Associated genes (31):
- Acvr2a (activin A receptor type 2A): implicated via orthology, IEA based on ACVR2A (Hsa)
- Aste1 (asteroid structure-specific endonuclease 1): implicated via orthology, IEA based on ASTE1 (Hsa)
- Ca12 (carbonic anhydrase 12): marker via orthology, IEA based on CA12 (Hsa)
- Ca2 (carbonic anhydrase 2): marker via orthology, IEA based on CA2 (Hsa)
- Ca9 (carbonic anhydrase 9): marker via orthology, IEA based on CA9 (Hsa)
- E2f4 (E2F transcription factor 4): implicated via orthology, IEA based on E2F4 (Hsa)
- Gstm1 (glutathione S-transferase mu 1): implicated via orthology, IEA based on GSTM1 (Hsa)
- Gstm2 (glutathione S-transferase mu 2): implicated via orthology, IEA based on GSTM1 (Hsa)
- Gstt1 (glutathione S-transferase theta 1): implicated via orthology, IEA based on GSTT1 (Hsa)
- Kras (KRAS proto-oncogene, GTPase): implicated via orthology, IEA based on KRAS (Hsa)
- Marcks (myristoylated alanine rich protein kinase C substrate): implicated via orthology, IEA based on MARCKS (Hsa)
- Mlh1 (mutL homolog 1): implicated via orthology, IEA based on MLH1 (Hsa), MLH1 (Sce), Mlh1 (Mmu)
- Mlh3 (mutL homolog 3): implicated via orthology, IEA based on MLH3 (Hsa)
- Mre11 (MRE11 double strand break repair nuclease): implicated via orthology, IEA based on MRE11 (Hsa)
- Msh2 (mutS homolog 2): implicated via orthology, IEA based on MSH2 (Hsa), MSH2 (Sce), Msh2 (Mmu); IEA based on MSH2 (Hsa)
- Msh6 (mutS homolog 6): implicated via orthology, IEA based on MSH6 (Hsa), msh-6 (Cel)
- Pms1 (PMS1 homolog 1, mismatch repair system component): implicated via orthology, IEA based on PMS1 (Hsa)
- Pms2 (PMS1 homolog 2, mismatch repair system component): implicated via orthology, IEA based on PMS2 (Hsa)
- Rnasel (ribonuclease L): implicated via orthology, IEA based on RNASEL (Hsa)
- Rnaset2 (ribonuclease T2): implicated via orthology, IEA based on RNASET2 (Hsa)
- Rnaset2-ps1 (ribonuclease T2, pseudogene 1): implicated via orthology, IEA based on RNASET2 (Hsa)
- Slc22a19 (solute carrier family 22, member 19): implicated via orthology, IEA based on SLC22A9 (Hsa)
- Slc22a25 (solute carrier family 22, member 25): implicated via orthology, IEA based on SLC22A9 (Hsa)
- Slc22a28 (solute carrier family 22, member 28): implicated via orthology, IEA based on SLC22A9 (Hsa)
- Smad2 (SMAD family member 2): implicated via orthology, IEA based on SMAD2 (Hsa)
- Smad3 (SMAD family member 3): implicated via orthology, IEA based on SMAD3 (Hsa)
- Smad4 (SMAD family member 4): implicated via orthology, IEA based on SMAD4 (Hsa)
- Taf1b (TATA-box binding protein associated factor, RNA polymerase I subunit B): implicated via orthology, IEA based on TAF1B (Hsa)
- Tcf4 (transcription factor 4): implicated via orthology, IEA based on TCF4 (Hsa)
- Tgfbr1 (transforming growth factor, beta receptor 1): implicated via orthology, IEA based on TGFBR1 (Hsa)
- Tgfbr2 (transforming growth factor, beta receptor 2): implicated via orthology, IEA based on TGFBR2 (Hsa)

Further genes annotated to more specific terms (2):
- Fhit (fragile histidine triad diadenosine triphosphatase)
- Epcam (epithelial cell adhesion molecule)

Disease: Lynch syndrome
A syndrome that is characterized by an increased risk for colon cancer and cancers of the endometrium, ovary, stomach, small intestine, hepatobiliary tract, urinary tract, brain, and skin and has material basis in mutation of mismatch repair genes that increases the risk of many types of cancers.
Identifier: DOID:3883
Synonyms: APC-mutation negative familial colorectal cancer; familial nonpolyposis colon cancer; hereditary defective mismatch repair syndrome; hereditary non-polyposis colon cancer; hereditary nonpolyposis colon cancer; Hereditary non-polyposis colon cancer syndrome
Parent terms: is a autosomal dominant disease; is a Hereditary Neoplastic Syndromes; is a Colorectal Neoplasms; is a DNA Repair-Deficiency Disorders
Child terms with annotated genes: hereditary nonpolyposis colorectal cancer type 8 (2); Lynch syndrome 1 (1); hereditary nonpolyposis colorectal cancer type 5 (1); hereditary nonpolyposis colorectal cancer type 6 (1); hereditary nonpolyposis colorectal cancer type 2 (3); hereditary nonpolyposis colorectal cancer type 4 (1); hereditary nonpolyposis colorectal cancer type 7 (1)
